Organism: Homo sapiens
Source: DSigDB
Evidence: text mining of abstracts

Genes named with it (43):
- TNF (tumor necrosis factor): PMID 23385341, 20043079, 22721615, 20412304, 20153559, 21907578
- MMP9 (matrix metallopeptidase 9): PMID 21184149, 23425066, 24510324, 24510324, 23562496, 21543203
- CYP2B6 (cytochrome P450 family 2 subfamily B member 6): PMID 23748780, 20072620, 24610848, 23221528, 23221528
- TP53 (tumor protein p53): PMID 22993307, 20620131, 24121102, 20796191, 24583196, 20836120
- MAPK3 (mitogen-activated protein kinase 3): PMID 21035434, 24057400, 22946339, 22111577, 22771807, 22771807
- TUBE1 (tubulin epsilon 1): PMID 22503741, 22946529, 20493717, 21167709, 21459004, 21440448
- ROS1 (ROS proto-oncogene 1, receptor tyrosine kinase): PMID 22289409, 20004200, 24837183, 20398749, 23851195, 21186823
- MMP2 (matrix metallopeptidase 2): PMID 22666456, 22666456, 23859000, 21184149, 24510324, 24510324
- EPHB2 (EPH receptor B2): PMID 23201462, 21988173, 24096161, 22200628, 20696856, 23831571
- APP (amyloid beta precursor protein): PMID 21222511, 24243608, 24243608, 24780403, 24913985, 23608763
- HEBP1 (heme binding protein 1): PMID 21539383, 22227268, 23963778, 21093515, 24046186, 24046186
- ISYNA1 (inositol-3-phosphate synthase 1): PMID 22155221, 23164691, 21268076, 21402551, 23566812
- LYST (lysosomal trafficking regulator): PMID 24399910, 20680382, 21585044, 22340661, 24204712, 22955680
- MYB (MYB proto-oncogene, transcription factor): PMID 23971995, 20566708, 20157728, 22706033, 22698739, 20951056
- CASP9 (caspase 9): PMID 23016455, 22824846, 23471882, 22111577, 20836120, 22324429
- GYPE (glycophorin E (MNS blood group)): PMID 23713759, 23713759, 23713759, 23237733, 23237733, 23237733
- CDT1 (chromatin licensing and DNA replication factor 1): PMID 21596545, 22112540, 22112540, 19499569, 19499569, 20709029
- VEGFA (vascular endothelial growth factor A): PMID 20450969, 22721615, 24096161, 22200628, 21354136
- TNFRSF10B (TNF receptor superfamily member 10b): PMID 23203129, 23554101, 23554101, 24121102, 20112340, 22213202
- SLC26A1 (solute carrier family 26 member 1): PMID 21539383, 20639112, 22227268, 22227268, 23895019, 21093515
- IL6 (interleukin 6): PMID 21547675, 22155221, 21988173, 21268076, 22157260, 21402551
- CYGB (cytoglobin): PMID 20465410, 21478368, 21571110, 20639112, 24342125, 24610848
- PHETA1 (PH domain containing endocytic trafficking adaptor 1): PMID 21856162, 24595334, 21784080, 20813179, 21778460
- CYP2C8 (cytochrome P450 family 2 subfamily C member 8): PMID 20427021, 20427021, 20639112, 24342125, 24342125, 24342125
- UGT1A10 (UDP glucuronosyltransferase family 1 member A10): PMID 23713759, 23713759, 23237733, 23237733, 23237733
- ICAM1 (intercellular adhesion molecule 1): PMID 22190402, 20153559, 22634733, 21354136, 21982436
- AMY2A (amylase alpha 2A): PMID 20857221, 20857221, 23376024, 23376024, 21060897
- CASP3 (caspase 3): PMID 21349266, 20952199, 23016455, 22115332, 24134853, 23471882
- CYCS (cytochrome c, somatic): PMID 20398749, 22115332, 21256763, 23471882, 22111577, 24583196
- BCL2 (BCL2 apoptosis regulator): PMID 20450969, 20398749, 22115332, 24134853, 23471882, 20796191
- ABCA1 (ATP binding cassette subfamily A member 1): PMID 24351044, 21856162, 23201462, 21988173, 21035434, 24466137
- SLC25A20 (solute carrier family 25 member 20): PMID 24963281, 23330659, 23330659, 24457093, 21819294
- LDHA (lactate dehydrogenase A): PMID 23970954, 20714300, 23203129, 21186823, 24961640
- CBX8 (chromobox 8): PMID 23501110, 24232740, 21184149, 24514747, 20112340, 19390783
- MPO (myeloperoxidase): PMID 22895105, 23835409, 22963624, 22017757, 21034356, 23938205
- GPX1 (glutathione peroxidase 1): PMID 22613994, 23358326, 24156366, 23963778, 23669332
- TAOK1 (TAO kinase 1): PMID 22155221, 22721615, 21035434, 20609401, 23566812
- CDK1 (cyclin dependent kinase 1): PMID 24134853, 23471882, 23471882, 22324429, 21543203
- POLD4 (DNA polymerase delta 4, accessory subunit): PMID 23666054, 23425066, 21988173, 21035434, 22111577, 20696856
- INS (insulin): PMID 23203129, 23596719, 23851195, 20813179, 22738961
- SLC7A1 (solute carrier family 7 member 1): PMID 24587992, 24156366, 22017757, 23963778, 23938205, 24301928
- NSG1 (neuronal vesicle trafficking associated 1): PMID 20620131, 24675137, 24583196, 20836120, 21543203
- HMOX1 (heme oxygenase 1): PMID 23339572, 22227268, 22227268, 21093515, 21093515, 22634733

Compound: Chalcone
